Organism: Homo sapiens
Source: miEAA, NPInter mature

microRNAs (18):
- hsa-miR-1184
- hsa-miR-516b-3p
- hsa-miR-649
- hsa-miR-191-3p
- hsa-miR-93-3p
- hsa-miR-874-3p
- hsa-miR-548q
- hsa-miR-765
- hsa-miR-495-3p
- hsa-miR-432-3p
- hsa-miR-490-3p
- hsa-miR-1249-3p
- hsa-miR-4299
- hsa-miR-22-3p
- hsa-miR-4294
- hsa-miR-2115-3p
- hsa-miR-153-3p
- hsa-miR-558

microRNA set: MFSD10
